# DNA double-strand break attachment to nuclear envelope

Organism: Aspergillus nidulans FGSC A4
Source: Gene Ontology annotations
Aspect: biological process
Evidence codes: IBA biological aspect of ancestor

A process in which the DNA double-strand breaks are attached to the inner surface of the nuclear envelope proximal to the spindle pole body, or iMTOCs.

Genes annotated directly (1):
- ANIA_10434 (BRCT domain-containing protein): involved in, IBA

Identifier: GO:1990683
Parent terms: is a chromosome attachment to the nuclear envelope
